Organism: Homo sapiens
Source: Human Reference Atlas ASCT+B tables
Organ: allen brain
References: Siletti, Kimberly et al. 2022. "Transcriptomic diversity of cell types across the adult human brain." bioRxiv. https://doi.org/10.1101/2022.10.12.511898; https://doi.org/10.1101/2022.10.12.511898

Gene markers (3):
- RELN (reelin)
- SLC6A5 (solute carrier family 6 member 5)
- VCAN (versican)

Cell type: CBI_298, allen brain
Located in: gray matter of hindbrain
